Organism: Escherichia coli K-12
Source: Gene Ontology annotations
Aspect: molecular function
Evidence codes: IBA biological aspect of ancestor; IDA direct assay; IEA electronic annotation

Genes annotated directly (1):
- queA: enables, IDA PMID:12731872; IDA PMID:8347586; IEA; IBA

GO term: S-adenosylmethionine:tRNA ribosyltransferase-isomerase activity
Catalysis of the reaction: S-adenosylmethionine + 7-(aminomethyl)-7-deazaguanosine-tRNA = adenine + methionine + epoxyqueuosine-tRNA. 7-(aminomethyl)-7-deazaguanosine-tRNA is also known as preQ1-tRNA, and epoxyqueuosine-tRNA as oQ-tRNA.
Identifier: GO:0051075
Synonyms: S-adenosyl methionine:tRNA ribosyltransferase-isomerase activity
Parent terms: is a glycosyltransferase activity; is a isomerase activity; is a catalytic activity, acting on a tRNA
